microRNA set: WDR72
Species: Homo sapiens
Database: miEAA, miRTarBase mature

microRNAs (23):
hsa-miR-297, hsa-miR-362-3p, hsa-miR-4262, hsa-miR-3924, hsa-miR-4789-5p, hsa-miR-190a-3p, hsa-miR-181a-5p, hsa-miR-511-3p, hsa-miR-4789-3p, hsa-miR-329-3p, hsa-miR-3941, hsa-miR-603, hsa-miR-1277-5p, hsa-miR-5011-5p, hsa-miR-6867-5p, hsa-miR-4719, hsa-miR-223-5p, hsa-miR-567, hsa-miR-181d-5p, hsa-miR-8485, hsa-miR-5590-5p, hsa-miR-181b-5p, hsa-miR-181c-5p
